nuclear euchromatin (GO:0005719)
Drosophila melanogaster, FlyEnrichr library GO Cellular Component 2018

Set type: genes annotated to a Gene Ontology cellular component

Genes (13):
- akirin (akirin)
- AlkB (AlkB)
- Bap60 (Brahma associated protein 60kD)
- HP1b (Heterochromatin Protein 1b)
- Jarid2 (Jumonji, AT rich interactive domain 2)
- Mgtor (Megator)
- mu2 (mutator 2)
- Myb (Myb oncogene-like)
- Nup153 (Nucleoporin 153kD)
- Parp1 (Poly-(ADP-ribose) polymerase 1)
- prod (proliferation disrupter)
- Rel (Relish)
- Top1 (Topoisomerase 1)
